Organism: Mus musculus
Source: miEAA, NPInter mature

microRNAs (1):
- mmu-miR-6240

microRNA set: Cdkn2a
